TENM3
Homo sapiens, miEAA, miRTarBase mature

microRNAs (18):
hsa-miR-6749-3p, hsa-miR-10b-5p, hsa-miR-4691-5p, hsa-miR-589-3p, hsa-miR-1238-3p, hsa-miR-3679-3p, hsa-miR-2355-5p, hsa-miR-4502, hsa-miR-2115-3p, hsa-let-7b-5p, hsa-miR-10a-5p, hsa-miR-138-2-3p, hsa-miR-3124-3p, hsa-miR-6792-3p, hsa-miR-660-3p, hsa-miR-670-3p, hsa-miR-338-3p, hsa-miR-5193
